Disease: autosomal recessive nonsyndromic deafness 77
Species: Rattus norvegicus
Database: Rat Genome Database disease ontology annotations
Description: An autosomal recessive nonsyndromic deafness that is characterized by postlingual onset with moderate to profound, progressive hearing loss and has material basis in mutation in the LOXHD1 gene on chromosome 18q21.
Identifier: DOID:0110525
Synonyms: autosomal recessive deafness 77; autosomal recessive deafness type 77; AUTOSOMAL RECESSIVE NONSYNDROMIC HEARING LOSS 77; DFNB77
Parent terms: is a autosomal recessive nonsyndromic deafness
Evidence codes: ISO sequence orthology

Genes annotated directly (1):
- Loxhd1 (lipoxygenase homology PLAT domains 1): ISO from CTD; ISO from OMIM; ISO from ClinVar PMID:16199547
